HCC1937_BREAST
Homo sapiens, Harmonizome dataset CCLE Cell Line Proteomics

Breast Invasive Ductal Carcinoma cell line (Cancer Cell Line Encyclopedia)

Link: https://depmap.org/portal/cell_line/HCC1937_BREAST
Set type: cell line
Association: gene-cell line associations by differential expression of genes across cell lines
Measurement: protein expression by mass spectrometry

Genes (324):
DPP9, VEZT, UXT, RNF34, RNF138, SYNJ2, BID, FUBP1, GSTM1, MAPK12, CLYBL, CCDC88A, SEC24B, PUS3, FBRSL1, THSD4, GPSM2, TMEM259, NHLRC3, B3GALT6, AP5B1, SFXN3, PTRH2, BABAM2, ARRB2,
RASAL1, MYC, SPRY2, EP400P1, AHCY, SLC7A2, TBC1D2B, BSDC1, PTPN3, NFX1, CCDC90B, DPH6, CA2, BCL9, DENND4A, FBN1, CNPY4, PROSER1, H2AC18, SLC38A5, GPN1, CHERP, ADPRS, UBXN6, TUBG2,
MYO9B, MARK1, COG8, VPS28, DHX9, UTRN, MIA2, DHRS11, KAZN, HCFC1, PSMG4, SLC25A19, TMPO, JMJD1C, SEC16A, TBL3, FPGT, NOP2, TUBA1B, CHFR, DOCK6, UBR5, ARF5, GTPBP1, ABCB10,
PDCD5, SCLT1, STAP2, DUSP12, PRKD2, MON2, ZNF335, GDPD1, ARL3, SWAP70, PDCD4, PALS1, SERPINI1, ZYG11B, HSDL2, ANKRD11, ELF3, VIPAS39, CARD11, MTMR9, SASH1, CAT, ATP1A3, IQGAP2, ECHDC3,
HPSE, NUP54, ARHGAP45, SMPD2, ADIPOR1, GTF2A2, CDYL, NOP10, LRMDA, NR2F6, CDH13, TASOR2, CENPV, LOX, RPL13, CIAO2B, ICA1, WDR13, SIPA1L2, PRDX4, CARD8, NELFA, H1-5, SBF1, ADSL,
TRIB3, CLINT1, SLC30A6, PPP1R12C, CNN1, CD14, POM121, HADHB, AMOTL2, STARD3, CENPM, PLOD1, CEP44, CTNNAL1, DPH2, COG5, GALE, MYBBP1A, RPS6KB1, EEF1A1, MINK1, SYK, MBLAC2, SEC61B, ZNF580,
RC3H2, ELP5, EHBP1, EPS8L3, CD2AP, SCN11A, LIMK2, SEPHS2, BCORL1, CPSF4, UFM1, DDX24, DAB2, SEC31A, FOXK2, UNC119B, PTPN12, ARIH2, RAN, DHX34, TUBB2B, SMG1, DNAJB1, HLA-B, AGR3,
GALK1, MVB12B, TTC4, PAG1, VPS37B, GDF1, PURA, EIF2B5, SNX15, CCDC86, DARS2, CFL2, TOR3A, NUP188, VIM, DDHD2, USP5, DUSP23, PIP4K2B, COLGALT2, CYFIP1, SNRPA, COPA, AP1M1, RABAC1,
ALB, ATP5MK, EMC1, NR2F2, NDE1, MTHFSD, UQCRFS1, ALG12, DAG1, ACAA1, RTCA, MRPL20, PSMC3IP, RBMXL2, ZNF280D, NUDT14, AGPAT3, UGP2, CIP2A, MRPS14, MB, GMPPA, BKGD, MAP1LC3B2, TSLIG3B,
SLC25A24, GLRX5, RBPMS2, UBE2R2, ZFAND3, PSMC1, BCR, DCUN1D3, RINT1, RAB28, DCTN6, TEPSIN, EFR3A, ZNF24, SMARCD1, SRR, SAE1, RBAK, HSH2D, CEP128, ANAPC16, PUS10, EHMT1, CTPS1, TTPAL,
DPYSL3, ALS2, PPP1R15B, SPDL1, TBCB, TNS1, DKK1, ALG8, SLC25A21, SLC25A12, LRP1, MAP2, TMEM126A, ZFAND1, RBM41, CHPF, ARSB, ENO2, ARMC6, SPINT1, RPL4, TMEM179B, VPS41, PPM1H, FOXP4,
TALDO1, PARP2, SF3A3, ERCC4, RIOK3, CAMKK1, DNAJC7, MARK2, UBXN1, TNKS, DNAJC2, TNPO3, PAX6, CRNKL1, TBC1D1, PDLIM1, CYB5R2, SACK1B, DST, IPO11, SARS1, PRPF19, LRRC8A, CHMP2B, PON3,
DNAL1, CNOT9, NEDD4, NHSL1, CBR3, PI4KB, TBCD, BEND5, ASAP1, EP400, PEX14, STRIP1, RGL2, FLRT3, TMPRSS4, TRUB2, METTL2B, PEX2, ZNF746, BLM, LTBP4, MYO5A, SGCD, TRABD
